Relacorilant
Homo sapiens, Probes & Drugs

Targets (7):
- CYP2C9 (cytochrome P450 family 2 subfamily C member 9): biochemical pActivity 5.7
- CYP2C19 (cytochrome P450 family 2 subfamily C member 19): biochemical pActivity 5.1
- CYP3A5 (cytochrome P450 family 3 subfamily A member 5): biochemical pActivity 5.31
- CYP2C8 (cytochrome P450 family 2 subfamily C member 8): biochemical pActivity 6.68
- CYP2D6 (cytochrome P450 family 2 subfamily D member 6 (gene/pseudogene)): biochemical pActivity 5.05
- NR3C1 (nuclear receptor subfamily 3 group C member 1): antagonist; biochemical pActivity 8.14; cellular pActivity 7.62; drug target
- CYP3A4 (cytochrome P450 family 3 subfamily A member 4): biochemical pActivity 5.89
